Organism: Homo sapiens
Source: MSigDB 2026.2.Hs, GO biological process

Members (12):
ZP3 IQCF1 PLCB1 SPINK13 PRSS37 CACNA1H HVCN1 FAM170B GLRA1 ZP4 PLA2G10 CCDC87

Gene set: GOBP_REGULATION_OF_ACROSOME_REACTION
regulation of acrosome reaction
Exact source: GO:0060046
